GO term: L-threonylcarbamoyladenylate synthase activity
Species: Homo sapiens
Database: Gene Ontology annotations
Description: Catalysis of the reaction: L-threonine + hydrogencarbonate + ATP = L-threonylcarbamoyladenylate + diphosphate + H2O.
Identifier: GO:0061710
Parent terms: is a nucleotidyltransferase activity
Aspect: molecular function
Evidence codes: EXP inferred from experiment; IBA biological aspect of ancestor; IDA direct assay; IEA electronic annotation

Genes annotated directly (1):
- YRDC (yrdC N6-threonylcarbamoyltransferase domain containing): enables, EXP PMID:29760464; IDA PMID:29760464; IEA; IBA
